GO term: riboflavin kinase activity
Species: Pseudomonas aeruginosa PAO1
Database: Gene Ontology annotations
Description: Catalysis of the reaction: ATP + riboflavin = ADP + FMN + 2 H+.
Identifier: GO:0008531
Parent terms: is a kinase activity; is a phosphotransferase activity, alcohol group as acceptor
Aspect: molecular function
Evidence codes: IBA biological aspect of ancestor; IEA electronic annotation

Genes annotated directly (1):
- ribF (bifunctional riboflavin kinase/FMN adenylyltransferase): enables, IEA; IBA
